# chromosome/plasmid maintenance: decreased (radicicol)

Organism: Saccharomyces cerevisiae S288C
Source: Saccharomyces Genome Database phenotype annotations

Genes whose perturbation gives this phenotype (1):
- RRM3 (DNA helicase): null, classical genetics, suppresses chromosome instability (CIN) induced by treatment with radicicol, an Hsp90 inhibitor, usi PMID:36350688

Parent terms: is a chromosome/plasmid maintenance: decreased
